Organism: Gallus gallus
Source: Gene Ontology annotations
Aspect: biological process
Evidence codes: IBA biological aspect of ancestor

Genes annotated directly (1):
- AKNA (AT-hook transcription factor): involved in, IBA

GO term: neuroblast delamination
The negative regulation of cell adhesion process in which a neuroblast splits off of a neurectodermal sheet.
Identifier: GO:0060234
Parent terms: is a delamination
